eukaryotic translation initiation factor 3 complex
Candida dubliniensis CD36, Gene Ontology annotations

A complex of several polypeptides that plays at least two important roles in protein synthesis: First, eIF3 binds to the 40S ribosome and facilitates loading of the Met-tRNA/eIF2.GTP ternary complex to form the 43S preinitiation complex. Subsequently, eIF3 apparently assists eIF4 in recruiting mRNAs to the 43S complex. The eIF3 complex contains five conserved core subunits, and may contain several additional proteins; the non-core subunits are thought to mediate association of the complex with specific sets of mRNAs.

Identifier: GO:0005852
Synonyms: eIF-3; eIF3
Parent terms: is a protein-containing complex; part of cytoplasm
Child terms with annotated genes: eukaryotic translation initiation factor 3 complex, eIF3e (6); eukaryotic translation initiation factor 3 complex, eIF3m (6)
Aspect: cellular component
Evidence codes: IEA electronic annotation

Genes annotated directly (3):
- CD36_52430 (uncharacterized protein): part of, IEA
- CD36_19020 (uncharacterized protein): part of, IEA
- CD36_87330 (uncharacterized protein): part of, IEA

Further genes annotated to more specific terms (5):
NIP1, PRT1, RPG1A, TIF34, TIF35
